Organism: Homo sapiens
Source: Harmonizome dataset Phosphosite Textmining Biological Term Annotations
Set type: biological term
Association: protein-biological term associations by occurrence of biological term in abstracts of publications describing phosphosite on protein
Measurement: association by text-mining

Genes (47):
- ACACA (acetyl-CoA carboxylase alpha)
- AKT1 (AKT serine/threonine kinase 1)
- ATF2 (activating transcription factor 2)
- CCND1 (cyclin D1)
- CEBPE (CCAAT enhancer binding protein epsilon)
- CHEK1 (checkpoint kinase 1)
- CHUK (component of inhibitor of nuclear factor kappa B kinase complex)
- CREB1 (cAMP responsive element binding protein 1)
- DCP1A (decapping mRNA 1A)
- EP300 (EP300 lysine acetyltransferase)
- GSK3B (glycogen synthase kinase 3 beta)
- H3-3A (H3.3 histone A)
- H3-3B (H3.3 histone B)
- H3C1 (H3 clustered histone 1)
- IKBKB (inhibitor of nuclear factor kappa B kinase subunit beta)
- IRAK1BP1 (interleukin 1 receptor associated kinase 1 binding protein 1)
- IRF3 (interferon regulatory factor 3)
- JUN (Jun proto-oncogene, AP-1 transcription factor subunit)
- MAPK1 (mitogen-activated protein kinase 1)
- MAPK14 (mitogen-activated protein kinase 14)
- MAPK3 (mitogen-activated protein kinase 3)
- MAPK8 (mitogen-activated protein kinase 8)
- MDM2 (MDM2 proto-oncogene)
- NFKB1 (nuclear factor kappa B subunit 1)
- NFKB2 (nuclear factor kappa B subunit 2)
- NFKBIA (NFKB inhibitor alpha)
- NOS3 (nitric oxide synthase 3)
- POLR2A (RNA polymerase II subunit A)
- PRKAA1 (protein kinase AMP-activated catalytic subunit alpha 1)
- PRKCZ (protein kinase C zeta)
- RB1 (RB transcriptional corepressor 1)
- RELA (RELA proto-oncogene, NF-kB subunit)
- RPLP1 (ribosomal protein lateral stalk subunit P1)
- RPLP2 (ribosomal protein lateral stalk subunit P2)
- RPS6KA1 (ribosomal protein S6 kinase A1)
- RPS6KA3 (ribosomal protein S6 kinase A3)
- RPS6KA5 (ribosomal protein S6 kinase A5)
- SRC (SRC proto-oncogene, non-receptor tyrosine kinase)
- SRSF10 (serine and arginine rich splicing factor 10)
- STAT3 (signal transducer and activator of transcription 3)
- STAT5A (signal transducer and activator of transcription 5A)
- SYK (spleen associated tyrosine kinase)
- TBX21 (T-box transcription factor 21)
- TLR3 (toll like receptor 3)
- TP53 (tumor protein p53)
- TRAF2 (TNF receptor associated factor 2)
- TRIP6 (thyroid hormone receptor interactor 6)

Set: transcription-factor-rela
